ionotropic glutamate receptor complex
Canis lupus familiaris, Gene Ontology annotations

A multimeric assembly of four or five subunits which form a structure with an extracellular N-terminus and a large loop that together form the ligand binding domain. The C-terminus is intracellular. The ionotropic glutamate receptor complex itself acts as a ligand-gated ion channel; on binding glutamate, charged ions pass through a channel in the center of the receptor complex.

Identifier: GO:0008328
Parent terms: is a monoatomic ion channel complex; is a neurotransmitter receptor complex
Child terms with annotated genes: NMDA selective glutamate receptor complex (7); AMPA glutamate receptor complex (21); kainate selective glutamate receptor complex (3)
Aspect: cellular component
Evidence codes: IEA electronic annotation

Genes annotated directly (2):
- GRID2 (glutamate ionotropic receptor delta type subunit 2): part of, IEA
- SHISA9 (shisa family member 9): part of, IEA

Further genes annotated to more specific terms (29):
GRIN2C, CACNG2, ABHD6, GRIN2A, GRIK2, GRIA3, OLFM3, GRIN2B, GRID1, CACNG4, VWC2, GRIK3, SHISA7, CPT1C, GRIA1, GRIN1, SHISA8, CACNG8, GRIN3A, GRIN2D, SHISA6, ABHD12, NRN1, CACNG5, GRIK5,
GRIN3B, CACNG3, VWC2L, CACNG7
